GO term: protein-succinyllysine desuccinylase activity
Species: Dictyostelium discoideum
Database: Gene Ontology annotations
Description: Catalysis of the reaction: N(6)-succinyl-L-lysyl-[protein] + NAD+ + H2O = 2''-O-succinyl-ADP-D-ribose + nicotinamide + L-lysyl-[protein].
Identifier: GO:0036055
Synonyms: peptidyl-succinyllysine desuccinylase activity
Parent terms: is a NAD-dependent protein lysine deacylase activity
Aspect: molecular function
Evidence codes: IBA biological aspect of ancestor

Genes annotated directly (1):
- sir2E (NAD(+)-dependent deacetylase, silent information regulator protein family protein): enables, IBA
